Organism: Homo sapiens
Source: DISEASES (Jensen lab), knowledge channel; confidence from 1 to 5

Genes annotated directly (1):
- PNPO: confidence 5, MedlinePlus

Term: pyridoxamine 5'-phosphate oxidase deficiency
A vitamin metabolic disorder characterized by vitamin B6 deficienc resulting in neonatal-onset of severe seizures that can be controlled with pyridoxal 5'-phosphate treatment that has material basis in homozygous or compound heterozygous mutation in PNPO on 17q21.32.
Identifier: DOID:0111329
Synonyms: PNPOD; PNPO deficiency; PNPO-Related Neonatal Epileptic Encephalopathy; Pyridoxal 5'-Phosphate-Dependent Epilepsy; pyridoxal phosphate-dependent seizures; pyridoxal phosphate-responsive seizures
Parent terms: is a vitamin metabolic disorder; is a epilepsy; is a Brain Hypoxia-Ischemia; is a Metabolic Brain Diseases
